# MAPK cascade

Organism: Candida dubliniensis CD36
Source: Gene Ontology annotations
Aspect: biological process
Evidence codes: IEA electronic annotation

An intracellular protein kinase cascade containing at least a MAP kinase (MAPK). It starts with the activation of a MAP3K, and the consecutive activation of a MPK2K and a MAPK. The cascade can also contain an additional tier: the upstream MAP4K. The kinases in each tier phosphorylate and activate the kinase in the downstream tier to transmit a signal within a cell.

Genes annotated directly (1):
- SSK2 (mitogen-activated protein kinase kinase kinase): acts upstream of or within, IEA

Further genes annotated to more specific terms (5):
- STE3 (Ste3p)
- CD36_11630 (uncharacterized protein)
- HOG1 (mitogen-activated protein kinase)
- RAS1 (Ras family GTPase)
- MDS3 (Mds3p)

Identifier: GO:0000165
Synonyms: MAP kinase cascade; MAP kinase kinase kinase cascade; MAPK signal transduction; MAPKKK cascade; mitogen-activated protein kinase cascade
Parent terms: is a intracellular signaling cassette
Child terms with annotated genes: p38MAPK cascade (3); stress-activated MAPK cascade (2); pheromone response MAPK cascade (3)
